Organism: Gallus gallus
Source: miEAA, miRBase Seed family mature

microRNAs (1):
gga-miR-1655-3p

microRNA set: UUUACCC
